# LEP

Organism: Homo sapiens
Source: Harmonizome dataset Pathway Commons Protein-Protein Interactions
Set type: interacting protein
Association: protein-protein associations from low-throughput or high-throughput protein-protein interaction data
Measurement: association by data aggregation

leptin. This gene encodes a protein that is secreted by white adipocytes, and which plays a major role in the regulation of body weight. This protein, which acts through the leptin receptor, functions as part of a signaling pathway that can inhibit food intake and/or regulate energy expenditure to maintain constancy of the adipose mass. This protein also has several endocrine functions, and is involved in the regulation of immune and inflammatory responses, hematopoiesis, angiogenesis and wound healing. Mutations in this gene and/or its regulatory regions cause severe obesity, and morbid obesity with hypogonadism. This gene has also been linked to type 2 diabetes mellitus development. [provided by RefSeq, Jul 2008] (NCBI Entrez Gene Database, 3952)

Genes (17):
PTPN11, LEPR, CRP, STAT3, GHRL, CLU, STAT5A, HK3, GCG, JAK2, SOCS3, PTPN1, PRKAA2, STAT5B, SIGLEC6, UCN, A2M

Link: http://www.ncbi.nlm.nih.gov/gene/3952
